septin ring assembly during mitotic interphase
Schizosaccharomyces pombe, PomBase single-locus phenotype annotations

A cellular process phenotype observed in the vegetative growth phase of the life cycle in which septin ring assembly begins in mitotic interphase instead of during nuclear division.

Identifier: FYPO:0006063
Synonyms: septin ring assembly during interphase of mitotic cell cycle; septin ring assembly during mitotic interphase during vegetative growth; septin ring formation during mitotic interphase
Parent terms: is a abnormal septin ring assembly during vegetative growth

Genes whose perturbation gives this phenotype (1):
- mid1 (anillin-related medial ring protein Mid1): mid1-18 (amino_acid_mutation, Overexpression, microscopy) PMID:15385632
